Organism: Homo sapiens
Source: singleCellBase
Tissue: Colon

Markers, PMID 31730855 (35):
AIM2, ALOX15, BATF3, BTLA, C1orf54, CADM1, CAMK2D, CCND1, CLCN4, CLEC9A, CLNK, CPNE3, CYP2E1, DBN1, DGAT2, DNASE1L3, ENPP1, FKBP1B, GCSAM, GPR31, HLA-DOB, IDO1, KIF16, LGALS2, NCALD,
PLCD1, RAB7B, RFPL4A, S100B, SNX3, TACSTD2, TMEM14A, TMSB4X, WDFY4, XCR1

Markers, PMID 31730855 (1):
- XK (X-linked Kx blood group antigen, Kell and VPS13A binding protein)

Markers, PMID 31730855 (36):
- ATP5F1E (ATP synthase F1 subunit epsilon)
- CD1C (CD1c molecule)
- CDH17 (cadherin 17)
- CLEC10A (C-type lectin domain containing 10A)
- CST3 (cystatin C)
- LST1 (leukocyte specific transcript 1)
- NME2 (NME/NM23 nucleoside diphosphate kinase 2)
- RP6-159A1.4
- RPL13 (ribosomal protein L13)
- RPL18A (ribosomal protein L18a)
- RPL19 (ribosomal protein L19)
- RPL27 (ribosomal protein L27)
- RPL28 (ribosomal protein L28)
- RPL29 (ribosomal protein L29)
- RPL31 (ribosomal protein L31)
- RPL32 (ribosomal protein L32)
- RPL34 (ribosomal protein L34)
- RPL35 (ribosomal protein L35)
- RPL36 (ribosomal protein L36)
- RPL37 (ribosomal protein L37)
- RPL38 (ribosomal protein L38)
- RPL39 (ribosomal protein L39)
- RPL41 (ribosomal protein L41)
- RPL8 (ribosomal protein L8)
- RPLP2 (ribosomal protein lateral stalk subunit P2)
- RPS13 (ribosomal protein S13)
- RPS14 (ribosomal protein S14)
- RPS15 (ribosomal protein S15)
- RPS18 (ribosomal protein S18)
- RPS19 (ribosomal protein S19)
- RPS23 (ribosomal protein S23)
- RPS27 (ribosomal protein S27)
- RPS29 (ribosomal protein S29)
- RPS7 (ribosomal protein S7)
- TMSB10 (thymosin beta 10)
- UBA52 (ubiquitin A-52 residue ribosomal protein fusion product 1)

Markers, PMID 31730855 (1):
- XK (X-linked Kx blood group antigen, Kell and VPS13A binding protein)

Markers, PMID 32066951 (5):
IDO1, CLEC9A, XCR1, BATF3, CADM1

Markers, PMID 32066951 (2):
- CD86 (CD86 molecule)
- CLEC10A (C-type lectin domain containing 10A)

Markers, PMID 32302573 (2):
LILRA4, LILRB4

Markers, PMID 32302573 (2):
CD1C, FCER1A

Markers, PMID 32302573 (2):
- XCR1 (X-C motif chemokine receptor 1)
- BATF3 (basic leucine zipper ATF-like transcription factor 3)

Markers, PMID 32451460 (2):
FCER1A, CD1C

Cell type: Dendritic cells, Colon
Subtypes: Dendritric cells (dcs)_xcr1; CDC1; CDC2; Plasmacytoid DCs; Conventional DC2; Conventional DC1
Papers: Mucosal Profiling of Pediatric-Onset Colitis and IBD Reveals Common Pathogenics and Therapeutic Pathways | Distinct microbial and immune niches of the Human colon | Single-Cell Analyses Inform Mechanisms of Myeloid Targeted Therapies in Colon Cancer | Lineage-dependent gene expression programs influence the immune landscape of colorectal cancer
